Organism: Homo sapiens
Source: Harmonizome dataset HMDB Metabolites of Enzymes
Set type: metabolite
Association: protein-metabolite associations by manual literature curation
Measurement: association by literature curation

Genes (34):
APOE, LIPF, CPT1A, CPT2, SLC27A1, MGLL, PNLIPRP2, PNLIPRP1, PLB1, MOGAT2, APOB, DGAT2, CEL, P4HB, CPT1B, PNPLA3, CETP, LIPE, LIPC, LIPA, CES1, MOGAT3, PNLIP, APOA1, APOC3,
MOGAT1, PNPLA4, DGAT1, CD36, MTTP, LIPG, APOA5, LPL, APOA4

Gene set: TG(24:0/20:2n6/18:4(6Z,9Z,12Z,15Z))
Link: http://www.hmdb.ca/metabolites/HMDB47431
